Organism: Mus musculus
Source: Enrichr library MGI Mammalian Phenotype Level 4 2024
Set type: genes associated with a phenotype
Resource: http://www.informatics.jax.org/

Genes (33):
- Ace2 (angiotensin converting enzyme 2)
- Adgrg6 (adhesion G protein-coupled receptor G6)
- Bcl6 (B cell leukemia/lymphoma 6)
- Cap2 (cyclase associated actin cytoskeleton regulatory protein 2)
- Esr2 (estrogen receptor 2 (beta))
- Fes (Fes proto-oncogene, tyrosine kinase)
- Fgf16 (fibroblast growth factor 16)
- Fgf9 (fibroblast growth factor 9)
- Foxm1 (forkhead box M1)
- Gas2l3 (growth arrest-specific 2 like 3)
- Hbegf (heparin-binding EGF-like growth factor)
- Hnrnpa1 (heterogeneous nuclear ribonucleoprotein A1)
- Hoxb4 (homeobox B4)
- Ighmbp2 (immunoglobulin mu DNA binding protein 2)
- Lemd2 (LEM domain containing 2)
- Lmod2 (leiomodin 2 (cardiac))
- Ltbp4 (latent transforming growth factor beta binding protein 4)
- Mir1a-1 (microRNA 1a-1)
- Mir22 (microRNA 22)
- Mrtfa (myocardin related transcription factor A)
- Myl2 (myosin, light polypeptide 2, regulatory, cardiac, slow)
- Nprl3 (nitrogen permease regulator-like 3)
- Nrg1 (neuregulin 1)
- Pdcd1 (programmed cell death 1)
- Phc1 (polyhomeotic 1)
- Ppp1r13l (protein phosphatase 1, regulatory subunit 13 like)
- Scn5a (sodium channel, voltage-gated, type V, alpha)
- Sgcd (sarcoglycan, delta (dystrophin-associated glycoprotein))
- Speg (SPEG complex locus)
- Trex1 (three prime repair exonuclease 1)
- Wdfy3 (WD repeat and FYVE domain containing 3)
- Ywhae (tyrosine 3-monooxygenase/tryptophan 5-monooxygenase activation protein, epsilon polypeptide)
- Zswim8 (zinc finger SWIM-type containing 8)

Set: Dilated Heart Ventricle MP:0008022
